microRNA: rno-miR-19b-3p
Species: Rattus norvegicus
Database: miRDB v6.0
Method: targets predicted by MirTarget, scored from 50 to 100; a score above 80 is most likely real

Predicted targets, score 80 to 90 (102):
- Prrt3 (proline-rich transmembrane protein 3)
- Tspan2 (tetraspanin 2)
- Epn2 (epsin 2)
- Tbc1d8 (TBC1 domain family, member 8)
- Chp1 (calcineurin-like EF-hand protein 1)
- Pknox1 (PBX/knotted 1 homeobox 1)
- St8sia3 (ST8 alpha-N-acetyl-neuraminide alpha-2,8-sialyltransferase 3)
- Nptn (neuroplastin)
- Rin2 (Ras and Rab interactor 2)
- Nr3c2 (nuclear receptor subfamily 3, group C, member 2)
- Sephs1 (selenophosphate synthetase 1)
- Pgm2l1 (phosphoglucomutase 2-like 1)
- Arhgap12 (Rho GTPase activating protein 12)
- Tgm3 (transglutaminase 3)
- Phf12 (PHD finger protein 12)
- Mbd6 (methyl-CpG binding domain protein 6)
- Stk17b (serine/threonine kinase 17b)
- Armc8 (armadillo repeat containing 8)
- Cldn8 (claudin 8)
- Sox4 (SRY-box transcription factor 4)
- Arc (activity-regulated cytoskeleton-associated protein)
- Vamp3 (vesicle-associated membrane protein 3)
- Igsf3 (immunoglobulin superfamily, member 3)
- Rnf167 (ring finger protein 167)
- Wdr44 (WD repeat domain 44)
- Gtf2h1 (general transcription factor IIH subunit 1)
- Vps29 (VPS29 retromer complex component)
- P2ry10b (P2Y receptor family member 10B)
- Dennd6a (DENN domain containing 6A)
- F3 (coagulation factor III, tissue factor)
- Flnc (filamin C)
- Yipf6 (Yip1 domain family, member 6)
- Mon2 (MON2 regulator of endosome-to-Golgi trafficking)
- Cd47 (Cd47 molecule)
- Mycn (MYCN proto-oncogene, bHLH transcription factor)
- Pnrc1 (proline-rich nuclear receptor coactivator 1)
- Tm6sf1 (transmembrane 6 superfamily member 1)
- Cacna1c (calcium voltage-gated channel subunit alpha1 C)
- Reep3 (receptor accessory protein 3)
- Sec11a (SEC11 homolog A, signal peptidase complex subunit)
- St3gal5 (ST3 beta-galactoside alpha-2,3-sialyltransferase 5)
- Id4 (inhibitor of DNA binding 4)
- B3galnt2 (beta-1,3-N-acetylgalactosaminyltransferase 2)
- Bet1l (Bet1 golgi vesicular membrane trafficking protein-like)
- Ube2a (ubiquitin-conjugating enzyme E2A)
- Zc3h7a (zinc finger CCCH type containing 7 A)
- Zfp367 (zinc finger protein 367)
- Pik3ca (phosphatidylinositol-4,5-bisphosphate 3-kinase, catalytic subunit alpha)
- Srsf6 (serine and arginine rich splicing factor 6)
- Rap2c (RAP2C, member of RAS oncogene family)
- Rab18 (RAB18, member RAS oncogene family)
- Rhob (ras homolog family member B)
- Slc46a2 (solute carrier family 46, member 2)
- Mprip (myosin phosphatase Rho interacting protein)
- Mbnl2 (muscleblind-like splicing regulator 2)
- Slc9a1 (solute carrier family 9 member A1)
- Abhd17c (abhydrolase domain containing 17C, depalmitoylase)
- Socs1 (suppressor of cytokine signaling 1)
- Zbtb10 (zinc finger and BTB domain containing 10)
- Tmem65 (transmembrane protein 65)
- Robo2 (roundabout guidance receptor 2)
- Slc48a1 (solute carrier family 48 member 1)
- Zfyve26 (zinc finger FYVE-type containing 26)
- Cc2d1a (coiled-coil and C2 domain containing 1A)
- C4h2orf42 (similar to human chromosome 2 open reading frame 42)
- Cast (calpastatin)
- Pcsk5 (proprotein convertase subtilisin/kexin type 5)
- Zfp521 (zinc finger protein 521)
- Wdr20 (WD repeat domain 20)
- Arfgef1 (ARF guanine nucleotide exchange factor 1)
- Zfand5 (zinc finger AN1-type containing 5)
- Tbc1d19 (TBC1 domain family, member 19)
- Zc3h8 (zinc finger CCCH type containing 8)
- Arfip1 (ARF interacting protein 1)
- Tbk1 (TANK-binding kinase 1)
- Wdr1 (WD repeat domain 1)
- Ldaf1 (lipid droplet assembly factor 1)
- Hprt1 (hypoxanthine phosphoribosyltransferase 1)
- Grsf1 (G-rich RNA sequence binding factor 1)
- Tnfrsf12a (TNF receptor superfamily member 12A)
- Rpe65 (retinoid isomerohydrolase RPE65)
- Mapre2 (microtubule-associated protein, RP/EB family, member 2)
- Raf1 (Raf-1 proto-oncogene, serine/threonine kinase)
- Vcf1 (VCP nuclear cofactor family member 1)
- Fbxo8 (F-box protein 8)
- Wdfy3 (WD repeat and FYVE domain containing 3)
- Hic1 (HIC ZBTB transcriptional repressor 1)
- Sdc1 (syndecan 1)
- Kpna6 (karyopherin subunit alpha 6)
- Kcnq5 (potassium voltage-gated channel subfamily Q member 5)
- Slc9a2 (solute carrier family 9 member A2)
- Wdr26 (WD repeat domain 26)
- Enc1 (ectodermal-neural cortex 1)
- Bmp3 (bone morphogenetic protein 3)
- Vps37a (VPS37A subunit of ESCRT-I)
- Ppara (peroxisome proliferator activated receptor alpha)
- Ebf2 (EBF transcription factor 2)
- Mier1 (MIER1 transcriptional regulator)
- Rap1a (RAP1A, member of RAS oncogene family)
- Mmgt1 (membrane magnesium transporter 1)
- Cbx7 (chromobox 7)
- Desi2 (desumoylating isopeptidase 2)

Predicted targets, score 90 to 100 (102):
- Atp10a (ATPase phospholipid transporting 10A (putative))
- Igfbp3 (insulin-like growth factor binding protein 3)
- Klf10 (KLF transcription factor 10)
- Patl1 (PAT1 homolog 1, processing body mRNA decay factor)
- Camsap1 (calmodulin regulated spectrin-associated protein 1)
- Tgif1 (TGFB-induced factor homeobox 1)
- Sgk1 (serum/glucocorticoid regulated kinase 1)
- Nrbp1 (nuclear receptor binding protein 1)
- Mab21l2 (mab-21 like 2)
- Hbp1 (HMG-box transcription factor 1)
- Usp33 (ubiquitin specific peptidase 33)
- Map3k12 (mitogen activated protein kinase kinase kinase 12)
- Gpr155 (G protein-coupled receptor 155)
- Neurog1 (neurogenin 1)
- Kbtbd8 (kelch repeat and BTB domain containing 8)
- Zfp518a (zinc finger protein 518A)
- Syt1 (synaptotagmin 1)
- Abr (ABR activator of RhoGEF and GTPase)
- Slc24a3 (solute carrier family 24 member 3)
- Ino80 (INO80 complex ATPase subunit)
- Tnrc6b (trinucleotide repeat containing adaptor 6B)
- Snx17 (sorting nexin 17)
- Tshz3 (teashirt zinc finger homeobox 3)
- Nup153 (nucleoporin 153)
- Klhl42 (kelch-like family, member 42)
- Usp32 (ubiquitin specific peptidase 32)
- Fmr1 (fragile X messenger ribonucleoprotein 1)
- Mphosph9 (M-phase phosphoprotein 9)
- Chd5 (chromodomain helicase DNA binding protein 5)
- Entpd5 (ectonucleoside triphosphate diphosphohydrolase 5)
- Wnk1 (WNK lysine deficient protein kinase 1)
- Atp2c1 (ATPase secretory pathway Ca2+ transporting 1)
- Prc1 (protein regulator of cytokinesis 1)
- Plaa (phospholipase A2, activating protein)
- Miga2 (mitoguardin 2)
- Sema4c (semaphorin 4C)
- Ppp2r5e (protein phosphatase 2 regulatory subunit B', epsilon)
- Vps4b (vacuolar protein sorting 4 homolog B)
- Rapgef2 (Rap guanine nucleotide exchange factor 2)
- Adamts7 (ADAM metallopeptidase with thrombospondin type 1 motif, 7)
- Pde5a (phosphodiesterase 5A)
- Lrp2 (LDL receptor related protein 2)
- Fbxo48 (F-box protein 48)
- Prr5l (proline rich 5 like)
- Rhebl1 (RHEB like 1)
- Nipa2 (NIPA magnesium transporter 2)
- Rgl1 (ral guanine nucleotide dissociation stimulator like 1)
- Gulp1 (GULP PTB domain containing engulfment adaptor 1)
- Retreg1 (reticulophagy regulator 1)
- Id2 (inhibitor of DNA binding 2)
- Rbms1 (RNA binding motif, single stranded interacting protein 1)
- Chmp1a (charged multivesicular body protein 1A)
- Grk6 (G protein-coupled receptor kinase 6)
- Ca8 (carbonic anhydrase 8)
- Acsl4 (acyl-CoA synthetase long-chain family member 4)
- Impdh1 (inosine monophosphate dehydrogenase 1)
- Tfcp2l1 (transcription factor CP2-like 1)
- Slc6a8 (solute carrier family 6 member 8)
- Ccm2 (CCM2 scaffold protein)
- Ubl3 (ubiquitin-like 3)
- Mpped2 (metallophosphoesterase domain containing 2)
- Klhl20 (kelch-like family member 20)
- Ndfip2 (Nedd4 family interacting protein 2)
- 2510039O18Rikl (RIKEN cDNA 2510039O18 gene like)
- Arhgap21 (Rho GTPase activating protein 21)
- Zfp385b (zinc finger protein 385B)
- Dnajb1 (DnaJ heat shock protein family (Hsp40) member B1)
- Aldh3a2 (aldehyde dehydrogenase 3 family, member A2)
- Spire1 (spire-type actin nucleation factor 1)
- Cntfr (ciliary neurotrophic factor receptor)
- Rnf111 (ring finger protein 111)
- Clock (clock circadian regulator)
- Pik3cb (phosphatidylinositol-4,5-bisphosphate 3-kinase, catalytic subunit beta)
- Tnks (tankyrase)
- Emx2 (empty spiracles homeobox 2)
- Mapk6 (mitogen-activated protein kinase 6)
- Wac (WW domain containing adaptor with coiled-coil)
- Ano1 (anoctamin 1)
- Zmynd11 (zinc finger, MYND-type containing 11)
- Btbd7 (BTB domain containing 7)
- Igf2r (insulin-like growth factor 2 receptor)
- Kcna4 (potassium voltage-gated channel subfamily A member 4)
- Csmd1 (CUB and Sushi multiple domains 1)
- Pptc7 (protein phosphatase targeting COQ7)
- Esrp2 (epithelial splicing regulatory protein 2)
- Itga6 (integrin subunit alpha 6)
- Kcnc4 (potassium voltage-gated channel subfamily C member 4)
- Smarca2 (SWI/SNF related BAF chromatin remodeling complex subunit ATPase 2)
- Elmod2 (ELMO domain containing 2)
- Npas2 (neuronal PAS domain protein 2)
- Grb10 (growth factor receptor bound protein 10)
- Zfyve9 (zinc finger FYVE-type containing 9)
- Zfp445 (zinc finger protein 445)
- Bmpr2 (bone morphogenetic protein receptor type 2)
- Dsel (dermatan sulfate epimerase-like)
- Tor1b (torsin family 1, member B)
- Mb21d2 (Mab-21 domain containing 2)
- Prickle2 (prickle planar cell polarity protein 2)
- Med26 (mediator complex subunit 26)
- Phtf2 (putative homeodomain transcription factor 2)
- Crebrf (CREB3 regulatory factor)
- Lsm12 (LSM12 homolog)
